Relations of Homo sapiens RAB1B in MSigDB transcription factor motif sets, through Pathway Commons

RAB1B has its expression controlled by AR; ETV4; FOXO4; GABPA; GABPB1; GABPB2; ITGAL; MECOM; NR3C1; NRF1; PGR; SMAD4; SP1; STAT4; STAT6; TCF12; TP53; YY1; ZIC1; ZIC2; ZIC3.